Sagmatias australis: curated Gene Ontology annotations
Source: UniProt-GOA
Evidence codes: ISS sequence or structural similarity

mitochondrial inner membrane (cellular component, GO:0005743)
- MT-CYB (Cytochrome b): located in, ISS
